Munchausen by proxy syndrome
Homo sapiens, Enrichr library Rare Diseases AutoRIF ARCHS4 Predictions

Set type: genes associated with a disease
Resource: https://amp.pharm.mssm.edu/geneshot/

Genes (200):
EPB41L1, ASPNAT, IDS, ATP1A1, GAD2, PDXK, CD99L2, TPD52, CDK18, COBL, NOMO2, ST14, EPB41L3, CLSTN3, PARM1, PEX5L, ARFGEF2, SEPTIN4, TEF, NGEF, SLC17A7, MBNL2, PDX1, MYH14, CNP,
DYNLL2, IGIP, GDI1, SOWAHA, TGOLN2, MOG, MAP1A, GRIN1, FA2H, SYP, DNAJC6, PI4KA, TUBB4A, PTPRN, DBNDD2, CAMTA2, PTGDS, ERMN, SECISBP2L, HID1, UNC13A, KCNJ9, SPTAN1, PPP3R1, PACSIN1,
DLG4, HCN2, DNAJB2, TMEM63B, YWHAG, EEF1A2, WBP2, HIPK2, ATP9A, NR1D1, APLP1, RALGDS, KIF1A, ITPK1, USH1C, ATP6V0A1, TLE5, CPE, HIP1R, PRKCE, NEURL1, ATP1A3, MYRF, TPRG1L, RAP1GAP,
DAB2IP, SNPH, PPIP5K1, LMTK1, GNAS, RNF128, CDC42BPB, PTPRN2, GNAO1, PRKAR1B, STXBP1, NPTN, NFE2L1, GRINA, TSPAN8, RP5-1187M17.10, KLC2, MINK1, CHMP4B, SORT1, RASGRF1, NDRG2, PKD1, DNAJC5, CDC42BPG,
BRSK1, MCF2L, C1orf115, STX1A, CPLX2, SPRYD3, MADD, SYT7, LYNX1, SNAP25, SELENOP, APP, SNCB, TJP2, PLEKHB1, CDC50B, TMEM144, MYO1D, MAPK8IP1, STX1B, ACAP3, ZNF664, OPALIN, SLC22A17, ABR,
MFSD6, FAIM2, ARF3, GNB1, MAPRE3, BHLHE41, SH3GLB2, SCN1B, CPLX1, PHYHIP, KIAA0513, ERBB3, PLEKHM2, EFR3A, ST8SIA3, BCL2L2, TOLLIP, SLC25A23, CALM3, PLEKHH1, PCSK1, CARNS1, NOMO1, RAPGEF5, ABCA2,
TP53INP2, DNM1, SCAMP5, SYN1, CKMT1B, GNA11, ZNF365, EPCAM, CMTM4, GLUD1, KIF5A, TAOK2, ANXA4, PPL, ADIPOR2, RAB5B, MTSS2, ERO1B, THRA, ATN1, PTPN3, TMEM235, SV2B, CDH22, TOM1L2,
SLC6A17, PAQR6, SLC12A5, SPTBN1, MAG, CLTC, PRR15L, PPFIA3, AHCYL1, TPPP, PPP2R2C, ARHGEF25, SEPTIN8, LGI3, MOBP, SREBF2, GAS7, MTURN, PLP1, NCDN, KCNC3, PRR18, MYO5B, SPTBN4, TMEM151A
